ARL9
Homo sapiens, miEAA, NPInter mature

microRNAs (3):
- hsa-miR-185-3p
- hsa-miR-877-3p
- hsa-miR-93-3p
